# carboxy-lyase activity

Organism: Candida dubliniensis CD36
Source: Gene Ontology annotations
Aspect: molecular function
Evidence codes: IEA electronic annotation

Catalysis of the nonhydrolytic addition or removal of a carboxyl group to or from a compound.

Genes annotated directly (3):
- MVD (diphosphomevalonate decarboxylase): enables, IEA
- PDC12 (Pdc12p): enables, IEA
- PDC11 (indolepyruvate decarboxylase 1): enables, IEA

Further genes annotated to more specific terms (2):
- PCK1 (phosphoenolpyruvate carboxykinase)
- CD36_10760 (putative glutamate decarboxylase)

Identifier: GO:0016831
Synonyms: decarboxylase activity
Parent terms: is a carbon-carbon lyase activity
Child terms with annotated genes: glutamate decarboxylase activity (1); phosphoenolpyruvate carboxykinase activity (1)
